GO term: methylammonium channel activity
Species: Macaca mulatta
Database: Gene Ontology annotations
Description: Enables the energy-independent facilitated diffusion of methylammonium through a transmembrane aqueous pore or channel. Methylammonium is CH3NH2.
Identifier: GO:0015264
Parent terms: is a methylammonium transmembrane transporter activity; is a channel activity
Aspect: molecular function
Evidence codes: IEA electronic annotation

Genes annotated directly (1):
- AQP8 (aquaporin 8): enables, IEA
